PARN exonuclease family
Homo sapiens, HGNC gene groups

References: PMID:28267419, PMID:32499401, PMID:29669292.

Identifier: HGNC group 2052

Members (3):
- PARN (poly(A)-specific ribonuclease)
- PNLDC1 (PARN like ribonuclease domain containing exonuclease 1)
- TOE1 (target of EGR1, exonuclease)
